# maturity-onset diabetes of the young type 6

Organism: Danio rerio
Source: Alliance of Genome Resources disease annotations
Evidence codes: IEA electronic annotation

A maturity-onset diabetes of the young that has material basis in heterozygous mutation in the NEUROD1 gene on chromosome 2q31.

Associated genes (1):
- neurod1 (neuronal differentiation 1): implicated via orthology, IEA based on NEUROD1 (Hsa)

Identifier: DOID:0111104
Synonyms: maturity-onset diabetes of the young, type VI; MODY6; MODY, type 6
Parent terms: is a maturity-onset diabetes of the young
